# GO0046849 bone remodeling

Organism: Rattus norvegicus
Source: miEAA, miRWalk GO mature

microRNAs (2):
rno-miR-182, rno-miR-96-5p
